reelin complex (GO:0110157)
Mus musculus, miEAA, GO Annotations indirect mature

microRNAs (1):
mmu-miR-200c-3p
